GOBP_PHOSPHOLIPID_HOMEOSTASIS
Homo sapiens, MSigDB 2026.2.Hs, GO biological process

phospholipid homeostasis

Exact source: GO:0055091

Members (17):
ABCA1, ABCB11, OSBPL9, CETP, ANGPTL3, OSBPL11, LIPG, TLCD2, HNF4A, ABCA3, ABCG1, OSBPL10, RCN3, FABP3, SLC25A46, APOA1, TLCD1
